Organism: Homo sapiens
Source: Rat Genome Database disease ontology annotations
Evidence codes: IAGP association of genotype and phenotype

Genes annotated directly (1):
- HBB: IAGP PMID:2239966

Disease: hemoglobin C disease
A disease characterized by compensated hemolysis with a normal hemoglobin level or a mild to moderate anemia. There may be intermittent abdominal discomfort, splenomegaly, and slight jaundice.
Identifier: DOID:2859
Synonyms: Hb-C disease; hemoglobin C; hemoglobin C diseases
Parent terms: is a hemoglobinopathy
